Emery-Dreifuss muscular dystrophy 4, autosomal dominant
Homo sapiens, GenCC gene-disease validity submissions

Identifier: MONDO:0013071

Genes (1):
- SYNE1 (spectrin repeat containing nuclear envelope protein 1): moderate (autosomal dominant, Ambry Genetics); limited (autosomal dominant, Illumina) PMID:17761684 PMID:31110749; limited (autosomal dominant, Labcorp Genetics (formerly Invitae)) PMID:17761684 PMID:25091525; strong (autosomal dominant, PanelApp Australia) PMID:23352163 PMID:27782104
